Organism: Macaca mulatta
Source: Gene Ontology annotations
Aspect: biological process
Evidence codes: IEA electronic annotation

Genes annotated directly (1):
- OSR1 (odd-skipped related transcription factor 1): involved in, IEA

Further genes annotated to more specific terms (2):
NOTCH1, ACTA2

GO term: mesangial cell development
The process whose specific outcome is the progression of a mesangial cell in the kidney over time, from its formation to the mature structure.
Identifier: GO:0072143
Parent terms: is a cell development; part of mesangial cell differentiation
Child terms with annotated genes: glomerular mesangial cell development (2)
